Regulator: TAF5 (TATA-box binding protein associated factor 5)
Species: Homo sapiens
Database: RegNetwork

Targets (15):
- TAF8 (TATA-box binding protein associated factor 8)
- TAF7 (TATA-box binding protein associated factor 7)
- TAF11 (TATA-box binding protein associated factor 11)
- TAF6 (TATA-box binding protein associated factor 6)
- TAF10 (TATA-box binding protein associated factor 10)
- GTF2F2 (general transcription factor IIF subunit 2)
- TBP (TATA-box binding protein)
- TAF15 (TATA-box binding protein associated factor 15)
- TAF12 (TATA-box binding protein associated factor 12)
- TAF1 (TATA-box binding protein associated factor 1)
- CPSF1 (cleavage and polyadenylation specific factor 1)
- TAF4 (TATA-box binding protein associated factor 4)
- TAF2 (TATA-box binding protein associated factor 2)
- CDKN1A (cyclin dependent kinase inhibitor 1A)
- TAF9 (TATA-box binding protein associated factor 9)
